# MP_IRREGULARLY_SHAPED_PUPIL

Organism: Mus musculus
Source: MSigDB 2026.2.Mm, Mammalian Phenotype Ontology

shape defects in the aperture of the iris through which light rays enter the eye, usually circular

Members (42):
Adamtsl4 Bmp4 Bmpr1b Col18a1 Col4a1 Col4a3 Efna5 Eif3d Eif3f Elavl2 Eps15l1 Fgf7 Flna Foxc1 Gja1 Hsd17b4 Hsf4 Igsf9b Jag1 Lmx1b Masp1 Med12l Ncald Nxn Pax6
Pitx2 Pkig Podn Ppfia3 Ppp2r5c Rnps1 Sema3e Sh3pxd2b Slc20a2 Slc44a1 Sox2 Tg Ttc39c U2af1 Ubl7 Usp50 Wnt2b

Exact source: MP:0001319
